Organism: Homo sapiens
Source: Probes & Drugs

Targets (4):
- SLC6A1 (solute carrier family 6 member 1): inhibitor; biochemical pActivity 7.2; cellular pActivity 7.31; drug target
- PDE4A (phosphodiesterase 4A): biochemical pActivity 4.63
- SLC6A12 (solute carrier family 6 member 12): biochemical pActivity 6.44; cellular pActivity 6.75
- PTGS1 (prostaglandin-endoperoxide synthase 1): biochemical pActivity 4.61

Compound: tiagabine
